# MRAS

Organism: Homo sapiens
Source: miEAA, NPInter mature

microRNAs (32):
hsa-miR-1208 hsa-miR-1297 hsa-miR-136-3p hsa-miR-151a-3p hsa-miR-183-3p hsa-miR-1914-3p hsa-miR-2115-3p hsa-miR-216b-5p hsa-miR-26a-2-3p hsa-miR-26b-3p hsa-miR-299-3p hsa-miR-3190-5p hsa-miR-324-3p hsa-miR-326 hsa-miR-330-3p hsa-miR-377-3p hsa-miR-4303 hsa-miR-4465 hsa-miR-484 hsa-miR-489-3p hsa-miR-499a-3p hsa-miR-545-3p hsa-miR-548p hsa-miR-576-3p hsa-miR-588
hsa-miR-593-3p hsa-miR-641 hsa-miR-652-3p hsa-miR-767-3p hsa-miR-875-3p hsa-miR-888-3p hsa-miR-93-3p
